infantile-onset myofibrillar myopathy 12 with cardiomyopathy
Danio rerio, Alliance of Genome Resources disease annotations

A myofibrillar myopathy that is characterized by tremor or clonus at birth, followed by onset of rapidly progressive generalized muscle weakness and dilated cardiomyopathy and cardiac failure and that has material basis in homozygous or compound heterozygous mutation in the MYL2 gene on chromosome 12q23.

Identifier: DOID:0051044
Synonyms: MFM12; Myofibrillar Myopathy 12
Parent terms: is a autosomal recessive disease; is a myofibrillar myopathy
Evidence codes: IEA electronic annotation

Associated genes (2):
- myl2a (myosin, light chain 2a, regulatory, cardiac, slow): implicated via orthology, IEA based on MYL2 (Hsa)
- myl2b (myosin, light chain 2b, regulatory, cardiac, slow): implicated via orthology, IEA based on MYL2 (Hsa)
